# USP27X

Organism: Homo sapiens
Source: miEAA, NPInter mature

microRNAs (19):
hsa-miR-204-5p hsa-miR-4297 hsa-miR-136-3p hsa-miR-211-5p hsa-miR-331-3p hsa-miR-623 hsa-miR-190a-5p hsa-miR-190b-5p hsa-miR-765 hsa-miR-199a-3p hsa-miR-1912-3p hsa-miR-3201 hsa-miR-199b-3p hsa-miR-4287 hsa-miR-188-3p hsa-miR-130a-3p hsa-miR-759 hsa-miR-1976 hsa-miR-4310
